CARTPT (Homo sapiens): relations recorded in MSigDB transcription factor motif sets

CARTPT has its expression controlled by ATF3; CRX; FOXO4; MEF2A; PBX1; POU1F1; TCF3.